Organism: Homo sapiens
Source: Harmonizome dataset Guide to Pharmacology Protein Ligands of Receptors
Set type: ligand (protein)
Association: receptor-ligand (protein) associations by expert curation
Measurement: association by literature curation

Genes (5):
CCR1 CCR3 CCR5 CXCR3 GPR75

Set: CCL5
chemokine (C-C motif) ligand 5. This gene is one of several chemokine genes clustered on the q-arm of chromosome 17. Chemokines form a superfamily of secreted proteins involved in immunoregulatory and inflammatory processes. The superfamily is divided into four subfamilies based on the arrangement of the N-terminal cysteine residues of the mature peptide. This chemokine, a member of the CC subfamily, functions as a chemoattractant for blood monocytes, memory T helper cells and eosinophils. It causes the release of histamine from basophils and activates eosinophils. This cytokine is one of the major HIV-suppressive factors produced by CD8+ cells. It functions as one of the natural ligands for the chemokine receptor chemokine (C-C motif) receptor 5 (CCR5), and it suppresses in vitro replication of the R5 strains of HIV-1, which use CCR5 as a coreceptor. Alternative splicing results in multiple transcript variants that encode different isoforms. [provided by RefSeq, Jul 2013] (NCBI Entrez Gene Database, 6352)
Link: http://www.guidetopharmacology.org/GRAC/LigandDisplayForward?ligandId=6352
